Relations of Homo sapiens COG8 in curated interaction databases, through Pathway Commons

COG8 interacts with ATP6V1A (BioGRID) [PMID 26344197]; BAG6 (IntAct) [PMID 32814053]; BSG (IntAct/BioGRID) [PMID 26186194, 28514442, 33961781]; C9orf78 (BioGRID) [PMID 35241646]; CA14 (BioGRID) [PMID 26186194, 33961781]; CD274 (IntAct/BioGRID) [PMID 28514442, 33961781]; CD40 (BioGRID) [PMID 33961781]; COG1 (BioGRID/HPRD) [PMID 11980916, 22939629, 26344197, 33961781, 35831314]; COG2 (BioGRID/HPRD) [PMID 11980916, 22939629, 26344197, 33961781, 35831314]; COG3 (IntAct/BioGRID/HPRD) [PMID 11929878, 11980916, 19536132, 22939629, 26186194, 28514442 and 2 more]; COG4 (IntAct/BioGRID/HPRD) [PMID 11980916, 19536132, 22939629, 26344197, 35831314]; COG5 (IntAct/BioGRID/HPRD) [PMID 11980916, 22939629, 28514442, 33961781, 35831314]; COG6 (IntAct/BioGRID/HPRD) [PMID 11980916, 22939629, 28514442, 33961781, 35831314]; COG7 (IntAct/BioGRID/HPRD) [PMID 11980916, 19536132, 22939629, 33961781, 35831314]; COMMD8 (IntAct/BioGRID) [PMID 28514442, 33961781]; COMTD1 (BioGRID) [PMID 33961781]; DDX20 (HPRD) [PMID 11149922]; DHX9 (HPRD) [PMID 11149922]; EFNA4 (BioGRID) [PMID 33961781]; GALM (BioGRID) [PMID 33961781]; GCGR (BioGRID) [PMID 33961781]; GEM (IntAct/BioGRID) [PMID 25416956]; GEMIN2 (HPRD) [PMID 11149922]; GPR17 (BioGRID) [PMID 33961781]; GPR45 (BioGRID) [PMID 33961781].
COG8 interacts with GTF2B (HPRD) [PMID 11149922]; GYPA (BioGRID) [PMID 33961781]; HGS (IntAct/BioGRID) [PMID 26871637]; HTT (IntAct) [PMID 32814053]; IFNGR2 (BioGRID) [PMID 33961781]; KIF1B (IntAct) [PMID 32814053]; KLF11 (IntAct) [PMID 32814053]; LMBR1L (BioGRID) [PMID 31073040]; MTNR1B (IntAct/BioGRID) [PMID 26514267]; MYEF2 (IntAct/BioGRID) [PMID 25416956]; NDUFS1 (IntAct) [PMID 32814053]; NPTN (BioGRID) [PMID 33961781]; NUP58 (IntAct) [PMID 32814053]; OCIAD1 (BioGRID) [PMID 33961781]; OPRM1 (IntAct/BioGRID) [PMID 28514442, 33961781]; P2RY10 (BioGRID) [PMID 33961781]; RBMY1A1 (HPRD) [PMID 11149922]; RBMY1C (HPRD) [PMID 11149922]; RP2 (IntAct/BioGRID) [PMID 28514442, 33961781]; SIGLECL1 (IntAct/BioGRID) [PMID 28514442, 33961781]; SNRPB2 (HPRD) [PMID 11149922]; SNRPN (HPRD) [PMID 11149922]; TRIM25 (BioGRID) [PMID 29117863]; TRIM67 (BioGRID) [PMID 36215168]; TTR (IntAct) [PMID 32814053].
COG8 interacts with VIRMA (BioGRID) [PMID 29507755]; VPS51 (BioGRID) [PMID 20685960]; VSIG2 (IntAct/BioGRID) [PMID 26186194, 28514442, 33961781].
COG8 is in a complex with COG1 (IntAct/CORUM) [PMID 11980916, 14681455, 15047703, 16020545, 27066481, 31381138]; COG2 (IntAct/CORUM) [PMID 11980916, 14681455, 15047703, 16020545, 27066481, 31381138]; COG3 (IntAct/CORUM) [PMID 11980916, 14681455, 15047703, 16020545, 27066481, 31381138]; COG4 (IntAct/CORUM) [PMID 11980916, 14681455, 15047703, 16020545, 27066481, 31381138]; COG5 (IntAct/CORUM) [PMID 11980916, 14681455, 15047703, 16020545, 27066481, 31381138]; COG6 (IntAct/CORUM) [PMID 11980916, 14681455, 15047703, 16020545, 27066481, 31381138]; COG7 (IntAct/CORUM) [PMID 11980916, 14681455, 15047703, 16020545, 27066481, 31381138].